microRNA set: MTMR1
Species: Homo sapiens
Database: miEAA, NPInter mature

microRNAs (6):
- hsa-miR-106b-3p
- hsa-miR-1244
- hsa-miR-3127-5p
- hsa-miR-452-3p
- hsa-miR-652-3p
- hsa-miR-92a-1-5p
